Organism: Candida albicans SC5314
Source: Gene Ontology annotations
Aspect: biological process
Evidence codes: IEA electronic annotation

Genes annotated directly: acts upstream of or within, IEA (4):
RTT109, HST3, HST2, SIN3

GO term: pericentric heterochromatin formation
The compaction of chromatin located adjacent to the CENP-A rich centromere 'central core' and characterized by methylation of histone H3K9, into heterochromatin, resulting in the repression of transcription at pericentric DNA.
Identifier: GO:0031508
Synonyms: centromere chromatin silencing; centromeric heterochromatin biosynthesis; centromeric heterochromatin formation; centromeric silencing; chromatin silencing at centromere; heterochromatic silencing at centromere
Parent terms: is a constitutive heterochromatin formation
